Gene list: Epilepsy occipital calcifications
Species: Homo sapiens
Database: Enrichr library Rare Diseases AutoRIF ARCHS4 Predictions
Set type: genes associated with a disease
Resource: https://amp.pharm.mssm.edu/geneshot/

Genes (200):
ABCA2, ACAP3, ACIN1, ACTN4, ADAM15, ADD1, AGAP3, AKT1, ANAPC2, ANKRD52, AP1B1, AP3D1, APH1A, ARF3, ARFGAP1, ARHGEF11, ARHGEF2, ATN1, ATP13A2, ATXN2L, ATXN7L3, BAG6, BLTP2, BSG, BTBD2,
CABIN1, CALM3, CAMTA2, CAPN1, CAPN15, CAPNS1, CCAR2, CD81, CDC42BPB, CENPB, CEP170B, CHD3, CHPF2, CIC, CLASRP, CLCN7, CLIP2, CLPTM1, CLUH, CPSF1, CSNK1G2, DCAF15, DGCR2, DGKZ, DNAJB2,
DNAJC5, DNM2, DVL1, EIF4G1, EML3, ERF, FAM168B, FBRS, FBXL19, FLII, GAA, GAK, GANAB, GIT1, GNAI2, GNB1, GNB2, GRINA, GSK3A, HIRA, HNRNPL, HNRNPUL1, HNRNPUL2, HTT, INF2,
INPPL1, INTS1, ITPK1, KDM5C, KHSRP, KLC2, KLF16, LASP1, LENG8, MAN2C1, MAP7D1, MAPK8IP3, MAZ, MEGF8, MGAT1, MGAT4B, MGRN1, MINK1, MLLT1, MOGS, MPRIP, MTSS2, MXD4, MYH9, MYO9B,
NACC1, NACC2, NCOR2, NDST1, NELFB, NEURL4, NOP9, NUCB1, NUMA1, OGFR, PCNX3, PHRF1, PI4KA, PIEZO1, PIP5K1C, PKD1, PKD1P1, PKN1, PLEKHM2, PLXNB2, PLXND1, PNPLA6, PPP1R12C, PPP1R9B, PPP6R1,
PPP6R2, PRKCSH, PRPF19, PRR12, PRRC2A, PRRC2B, PTPA, PTPN23, RAB1B, RAB35, RAB5C, RAI1, RALGDS, RANGAP1, RAPGEF1, REXO1, RP11-958N24.1, RPS6KA4, RUSF1, SART1, SBF1, SCAF1, SCRIB, SDF4, SEC16A,
SEPTIN9, SF1, SGSM2, SH3GLB2, SIN3B, SIRPA, SKI, SLC38A10, SLC4A2, SMG5, SNRNP70, SPTAN1, SRCAP, SREBF2, SRRM2, STRN4, SUN2, SUPT5H, SUPT6H, SYMPK, TAOK2, TBC1D9B, TFE3, TLE5, TLN1,
TMEM184B, TMEM259, TMEM63B, TNK2, TNPO2, TNRC18, TOLLIP, TOM1L2, TRAF7, TRIM28, U2AF2, UBTF, ULK1, UPF1, USF2, WBP2, WDR81, WDTC1, XAB2, ZC3H7B, ZDHHC8, ZER1, ZMIZ2, ZNF865, ZSWIM8
